SUMO activating enzyme complex
Drosophila melanogaster, Gene Ontology annotations

A conserved heterodimeric complex with SUMO activating enzyme activity.

Identifier: GO:0031510
Synonyms: SAE; SUMO E1 activator enzyme complex
Parent terms: is a nuclear protein-containing complex; is a catalytic complex
Aspect: cellular component
Evidence codes: IBA biological aspect of ancestor; IEA electronic annotation

Genes annotated directly (2):
- Aos1 (Activator of SUMO 1): part of, IBA
- Uba2 (Ubiquitin-like activating enzyme 2): part of, IBA; IEA
